GO term: protein-folding chaperone binding
Species: Sus scrofa
Database: Gene Ontology annotations
Description: Binding to a chaperone protein, a class of proteins that bind to nascent or unfolded polypeptides and ensure correct folding or transport.
Identifier: GO:0051087
Synonyms: chaperone protein binding
Parent terms: is a protein binding
Child terms with annotated genes: Hsp70 protein binding (39)
Aspect: molecular function
Evidence codes: IBA biological aspect of ancestor; IEA electronic annotation; IPI physical interaction; ISS sequence or structural similarity

Genes annotated directly (4):
- LRP2 (LDL receptor related protein 2): enables, IPI with UniProtKB:P10909 (positively regulates receptor-mediated endocytosis) PMID:9228033; IEA
- MDH2 (malate dehydrogenase 2): enables, IPI with UniProtKB:P19243 PMID:19717454
- SOD1 (superoxide dismutase 1): enables, IEA; ISS
- VWF (von Willebrand factor): enables, IEA; ISS

Genes annotated directly: enables, IEA (40):
RNF207, PDPN, TERT, BAG5, BAX, AHSA1, ATP1A1, DNAJC1, HSCB, USP13, PACRG, BIN1, SUGT1, BIRC2, SACS, WRAP53, AHSA2, BAG2, CFTR, KSR1, MLEC, CDC37, DNAAF6, AMFR, GRPEL2,
LOC102159422, A0A287AD92, HSPA8, HES1, SYVN1, SLC12A2, FICD, CDC25A, DNAJB8, I3LDV8, DNAJC10, DNAJB1, BAG3, TSC1, HSPB6

Genes annotated directly: enables, IBA; IEA (10):
- DNAJA1 (DnaJ heat shock protein family (Hsp40) member A1)
- DNAJA2 (DnaJ heat shock protein family (Hsp40) member A2)
- DNAJA4 (DnaJ heat shock protein family (Hsp40) member A4)
- DNAJB4 (DnaJ heat shock protein family (Hsp40) member B4)
- DNAJB5 (DnaJ heat shock protein family (Hsp40) member B5)
- DNAJC3 (DnaJ heat shock protein family (Hsp40) member C3)
- FNIP1 (folliculin interacting protein 1)
- FNIP2 (folliculin interacting protein 2)
- HSPD1 (heat shock protein family D (Hsp60) member 1)
- STUB1 (STIP1 homology and U-box containing protein 1)

Genes annotated directly: enables, IBA (9):
- DNAJB13 (DnaJ heat shock protein family (Hsp40) member B13)
- DNAJB3 (DnaJ heat shock protein family (Hsp40) member B3)
- DNAJB6 (DnaJ heat shock protein family (Hsp40) member B6)
- DNAJB9 (DnaJ heat shock protein family (Hsp40) member B9)
- ERP29 (endoplasmic reticulum protein 29)
- HSPE1 (heat shock protein family E (Hsp10) member 1)
- PFDN6 (prefoldin subunit 6)
- PTGES3 (prostaglandin E synthase 3)
- PTGES3L (prostaglandin E synthase 3 like)

Genes annotated directly: enables, IEA; IBA (4):
BAG1, BAG4, TSACC, TIMM44

Further genes annotated to more specific terms (25):
- A0A287BAZ4
- CYP2E1 (cytochrome P450 family 2 subfamily E member 1)
- METTL21A (methyltransferase 21A, HSPA lysine)
- CD24
- ERN1 (endoplasmic reticulum to nucleus signaling 1)
- TTC4 (tetratricopeptide repeat domain 4)
- DRC9 (dynein regulatory complex subunit 9)
- MVD (mevalonate diphosphate decarboxylase)
- DNAJB14 (DnaJ heat shock protein family (Hsp40) member B14)
- BAG6 (BAG cochaperone 6)
- DNAJC2 (DnaJ heat shock protein family (Hsp40) member C2)
- DNAJB12 (DnaJ heat shock protein family (Hsp40) member B12)
- A0A286ZLW1
- DNAJC18 (DnaJ heat shock protein family (Hsp40) member C18)
- HIKESHI (heat shock protein nuclear import factor hikeshi)
- DNLZ (DNL-type zinc finger)
- SPN (sialophorin)
- CDK1 (cyclin dependent kinase 1)
- SNCA (synuclein alpha)
- DNAJB2 (DnaJ heat shock protein family (Hsp40) member B2)
- NUP62 (nucleoporin 62)
- PPEF2 (protein phosphatase with EF-hand domain 2)
- PGLYRP1 (peptidoglycan recognition protein 1)
- ST13 (ST13 Hsp70 interacting protein)
- GPR37 (G protein-coupled receptor 37)
